530 min post first-cleavage Ce
Caenorhabditis elegans, WormBase development annotations

The time period encompassing the 530th minute post first cleavage at 20 Centigrade with respect to Sulston's lineage tree.

Identifier: WBls:0000641
Parent terms: is a occurrent; is a C. elegans life stage occurring during 3-fold embryo; part of 3-fold embryo Ce

Genes expressed at this stage: WBPaper00040986 (56):
alr-1, ama-1, attf-4, C25D7.10, C50F7.5, cdc-5L, ceh-16, ceh-21, ceh-41, ceh-43, ceh-6, cep-1, cnd-1, dhhc-10, die-1, dsl-1, egl-27, egl-5, elt-1, elt-6, eor-1, F21D5.9, fkh-4, gadr-1, ges-1,
glp-1, lin-26, lin-39, lsy-27, mab-5, madf-10, mnm-2, moe-3, myrf-2, nfyb-1, nhr-171, nhr-23, nhr-25, nhr-49, nhr-68, nhr-69, pal-1, pgp-3, pha-4, R144.3, rad-54.L2, rbm-26, saeg-2, sdz-28, sup-37,
swsn-7, tbx-8, tps-2, ttx-3, unc-130, zip-8
